Phenotype: Neurodevelopmental delay
Organism: Homo sapiens
Source: Human Phenotype Ontology gene annotations
Further genes annotated only to more specific terms: 2402
Neurodevelopmental delay (NDD) refers to delays in the maturation of the brain and central nervous system; infants and young children with NDD may experience delays in the development of one or more skills including gross motor abilities, fine-motor coordination, language abilities and ability to solve increasingly complex problems.
Identifier: HP:0012758
Synonyms: NDD
Parent terms: is a Neurodevelopmental abnormality
Child terms with annotated genes: Delayed speech and language development (1227); Global developmental delay (2066); Motor delay (1143); Delayed early-childhood social milestone development (30)

Genes with this phenotype in their diseases (206):
- BBS4: Bardet-Biedl syndrome (ORPHA:110, very frequent)
- HESX1: Hypothyroidism due to deficient transcription factors involved in pituitary development or function (ORPHA:226307, frequent)
- SLC2A1: Alternating hemiplegia of childhood (ORPHA:2131, frequent)
- RPS19: Diamond-Blackfan anemia (ORPHA:124, occasional)
- ATP5MK: Isolated ATP synthase deficiency (ORPHA:254913, frequent)
- GNAQ (G protein subunit alpha q): Sturge-Weber syndrome (ORPHA:3205, frequent)
- ALG6: ALG6-CDG (ORPHA:79320, frequent)
- CREBBP: Rubinstein-Taybi syndrome due to CREBBP mutations (ORPHA:353277, very frequent)
- DDOST: DDOST-CDG (ORPHA:300536, very frequent)
- RPL31: Diamond-Blackfan anemia (ORPHA:124, occasional)
- CHD2: Lennox-Gastaut syndrome (ORPHA:2382, frequent)
- RPL11: Diamond-Blackfan anemia (ORPHA:124, occasional)
- CBL: Noonan syndrome (ORPHA:648, frequent)
- PROP1: Hypothyroidism due to deficient transcription factors involved in pituitary development or function (ORPHA:226307, frequent)
- SOS1: Noonan syndrome (ORPHA:648, frequent)
- FBXO22: Tayoun-Maawali syndrome (OMIM:621184, 13/14)
- SLC25A15: Hyperornithinemia-hyperammonemia-homocitrullinuria syndrome (ORPHA:415, very frequent)
- KMT2D: Kabuki syndrome (ORPHA:2322, very frequent)
- PHIP: PHIP-related behavioral problems-intellectual disability-obesity-dysmorphic features syndrome (ORPHA:589905, very frequent)
- ARL6: Bardet-Biedl syndrome (ORPHA:110, very frequent)
- RPL8: Diamond-Blackfan anemia (ORPHA:124, occasional)
- PIK3C2A: Oculoskeletodental syndrome (ORPHA:557003, frequent)
- ATP5F1D: Isolated ATP synthase deficiency (ORPHA:254913, frequent)
- BBS7: Bardet-Biedl syndrome (ORPHA:110, very frequent)
- IFT27: Bardet-Biedl syndrome (ORPHA:110, very frequent)
- TRIM71: hydrocephalus, congenital communicating, 1 (OMIM:618667, 3/3)
- PIK3R1: immunodeficiency 36 with lymphoproliferation (OMIM:616005, very rare)
- IFT172: Bardet-Biedl syndrome (ORPHA:110, very frequent)
- RPL9 (ribosomal protein L9): Diamond-Blackfan anemia (ORPHA:124, occasional)
- BBS5: Bardet-Biedl syndrome (ORPHA:110, very frequent)
- OCA2: Angelman syndrome due to maternal 15q11q13 deletion (ORPHA:98794, very frequent)
- MID1: Opitz GBBB syndrome (ORPHA:2745, frequent)
- BBS2: Bardet-Biedl syndrome (ORPHA:110, very frequent)
- SCAPER: Bardet-Biedl syndrome (ORPHA:110, very frequent)
- WDPCP: Bardet-Biedl syndrome (ORPHA:110, very frequent)
- SIM1: SIM1-related Prader-Willi-like syndrome (ORPHA:398079, frequent)
- CFAP418 (cilia and flagella associated protein 418): Bardet-Biedl syndrome (ORPHA:110, very frequent)
- ASL: Argininosuccinic aciduria (ORPHA:23, frequent)
- HPD: Tyrosinemia type 3 (ORPHA:69723, frequent)
- SUPT16H (SPT16 homolog, facilitates chromatin remodeling subunit): 14q11.2 microduplication syndrome (ORPHA:261229, very frequent)
- MACF1 (microtubule actin crosslinking factor 1): Posterior-predominant lissencephaly-broad flat pons and medulla-midline crossing defects syndrome (ORPHA:572013, very frequent)
- DNM1: Lennox-Gastaut syndrome (ORPHA:2382, frequent)
- NUP54: Familial infantile bilateral striatal necrosis (ORPHA:225154, frequent)
- HRAS: Phakomatosis pigmentokeratotica (ORPHA:2874, occasional)
- TSC2: Tuberous sclerosis complex (ORPHA:805, frequent)
- RASA2: Noonan syndrome (ORPHA:648, frequent)
- DUOXA2 (dual oxidase maturation factor 2): Familial thyroid dyshormonogenesis (ORPHA:95716, frequent)
- DPM1: DPM1-CDG (ORPHA:79322, very frequent)
- MKKS: Bardet-Biedl syndrome (ORPHA:110, very frequent)
- TINF2: Revesz syndrome (ORPHA:3088, frequent)
- LMBRD1: Methylmalonic acidemia with homocystinuria type cblF (ORPHA:79284, frequent)
- SPRED2: Noonan syndrome (ORPHA:648, frequent)
- GJB6: KID syndrome (ORPHA:477, occasional)
- TRHR: Resistance to thyrotropin-releasing hormone syndrome (ORPHA:99832, frequent)
- UBE3A: Angelman syndrome due to maternal 15q11q13 deletion (ORPHA:98794, very frequent)
- SETBP1: Schinzel-Giedion syndrome (ORPHA:798, very frequent)
- KCNJ5: Andersen-Tawil syndrome (ORPHA:37553, occasional)
- ATP5PO (ATP synthase peripheral stalk subunit OSCP): Isolated ATP synthase deficiency (ORPHA:254913, frequent)
- RPL27: Diamond-Blackfan anemia (ORPHA:124, occasional)
- ALK: Large/giant congenital melanocytic nevus (ORPHA:626, occasional)
- ALDH7A1: Pyridoxine-dependent-developmental and epileptic encephalopathy (ORPHA:3006, frequent)
- BBS1: Bardet-Biedl syndrome (ORPHA:110, very frequent)
- KDM6A: Kabuki syndrome (ORPHA:2322, very frequent)
- INS: Isolated permanent neonatal diabetes mellitus (ORPHA:99885, frequent)
- ATPAF2: Isolated ATP synthase deficiency (ORPHA:254913, frequent)
- EP300: Rubinstein-Taybi syndrome due to EP300 haploinsufficiency (ORPHA:353284, very frequent)
- TSR2 (TSR2 ribosome maturation factor): Diamond-Blackfan anemia (ORPHA:124, occasional)
- ABCC8: Isolated permanent neonatal diabetes mellitus (ORPHA:99885, frequent); Transient neonatal diabetes mellitus (ORPHA:99886, occasional)
- KRAS (KRas proto-oncogene, GTPase): Noonan syndrome (ORPHA:648, frequent)
- RPL35: Diamond-Blackfan anemia (ORPHA:124, occasional)
- PDHB (pyruvate dehydrogenase E1 subunit beta): Pyruvate dehydrogenase E1-beta deficiency (ORPHA:255138, frequent)
- DUOX2: Familial thyroid dyshormonogenesis (ORPHA:95716, frequent)
- RPS29: Diamond-Blackfan anemia (ORPHA:124, occasional)
- RPS20: Diamond-Blackfan anemia (ORPHA:124, occasional)
- BBIP1: Bardet-Biedl syndrome (ORPHA:110, very frequent)
- SCLT1: Bardet-Biedl syndrome (ORPHA:110, very frequent)
- KCNQ2: Epilepsy of infancy with migrating focal seizures (ORPHA:293181, very frequent)
- TMEM185A: FRAXF syndrome (ORPHA:100974, occasional)
- TPO: Familial thyroid dyshormonogenesis (ORPHA:95716, frequent)
- MYSM1: Congenital progressive bone marrow failure-B-cell immunodeficiency-skeletal dysplasia syndrome (ORPHA:508542, frequent)
- PCK1: Phosphoenolpyruvate carboxykinase deficiency (ORPHA:2880, occasional)
- BRAF: Large/giant congenital melanocytic nevus (ORPHA:626, occasional); Noonan syndrome (ORPHA:648, frequent)
- PBX1: Renal hypoplasia, bilateral (ORPHA:97362, occasional)
- BBS9: Bardet-Biedl syndrome (ORPHA:110, very frequent)
- PLP1: Null syndrome (ORPHA:280234, occasional)
- FTCD: Formiminoglutamic aciduria (ORPHA:51208, occasional)
- IFNG: Tuberous sclerosis complex (ORPHA:805, frequent)
- GPAA1 (glycosylphosphatidylinositol anchor attachment 1): Neurodevelopmental delay-seizures-ophthalmic anomalies-osteopenia-cerebellar atrophy syndrome (ORPHA:529665, frequent)
- ARID2: Coffin-Siris syndrome 6 (OMIM:617808, 4/4)
- RPL18 (ribosomal protein L18): Diamond-Blackfan anemia (ORPHA:124, occasional)
- PDX1: Isolated permanent neonatal diabetes mellitus (ORPHA:99885, frequent)
- TTC8: Bardet-Biedl syndrome (ORPHA:110, very frequent)
- BBS12: Bardet-Biedl syndrome (ORPHA:110, very frequent)
- ASXL1: Bohring-Opitz syndrome (ORPHA:97297, very frequent)
- CEP85L: Posterior-predominant lissencephaly-broad flat pons and medulla-midline crossing defects syndrome (ORPHA:572013, very frequent)
- ZFP57: Transient neonatal diabetes mellitus (ORPHA:99886, occasional)
- RHOBTB2: Alternating hemiplegia of childhood (ORPHA:2131, frequent)
- GJB2: KID syndrome (ORPHA:477, occasional)
- MMACHC: Methylmalonic acidemia with homocystinuria, type cblC (ORPHA:79282, occasional)
- ATP1A3: Alternating hemiplegia of childhood (ORPHA:2131, frequent)
- MRAS: Noonan syndrome (ORPHA:648, frequent)
- NUP62: Familial infantile bilateral striatal necrosis (ORPHA:225154, frequent)
- TBC1D24: Epilepsy of infancy with migrating focal seizures (ORPHA:293181, very frequent)
- NPHP1: Bardet-Biedl syndrome (ORPHA:110, very frequent)
- MAGEL2: Schaaf-Yang syndrome (ORPHA:398069, very frequent)
- MT-ATP8 (mitochondrially encoded ATP synthase 8): Isolated ATP synthase deficiency (ORPHA:254913, frequent)
- FOCAD: liver disease, severe congenital (OMIM:619991, 1/14)
- LHX3: Hypothyroidism due to deficient transcription factors involved in pituitary development or function (ORPHA:226307, frequent)
- GCK: Isolated permanent neonatal diabetes mellitus (ORPHA:99885, frequent)
- PTPN11: Noonan syndrome (ORPHA:648, frequent)
- PIGA: Epilepsy of infancy with migrating focal seizures (ORPHA:293181, very frequent)
- CACNA1A: Lennox-Gastaut syndrome (ORPHA:2382, frequent); Alternating hemiplegia of childhood (ORPHA:2131, frequent)
- RRAS: Noonan syndrome (ORPHA:648, frequent)
- ERCC6: Cockayne syndrome type 3 (ORPHA:90324, occasional); Cockayne syndrome type 2 (ORPHA:90322, very frequent)
- CEP19: Bardet-Biedl syndrome (ORPHA:110, very frequent)
- RPS28: Diamond-Blackfan anemia (ORPHA:124, occasional)
- THRB: Resistance to thyroid hormone due to a mutation in thyroid hormone receptor beta (ORPHA:566243, occasional)
- PLAGL1: Transient neonatal diabetes mellitus (ORPHA:99886, occasional)
- RPL35A: Diamond-Blackfan anemia (ORPHA:124, occasional)
- ATP1A2: Alternating hemiplegia of childhood (ORPHA:2131, frequent)
- DRG1 (developmentally regulated GTP binding protein 1): Tan-Almurshedi syndrome (OMIM:620641, 4/4)
- GATA1: Diamond-Blackfan anemia (ORPHA:124, occasional)
- IFT74 (intraflagellar transport 74): Bardet-Biedl syndrome (ORPHA:110, very frequent)
- ZEB2: Large/giant congenital melanocytic nevus (ORPHA:626, occasional)
- MIR17HG: Feingold syndrome type 2 (ORPHA:391646, very frequent)
- KCNJ11 (potassium inwardly rectifying channel subfamily J member 11): Isolated permanent neonatal diabetes mellitus (ORPHA:99885, frequent); Transient neonatal diabetes mellitus (ORPHA:99886, occasional); Autosomal recessive hyperinsulinism due to Kir6.2 deficiency (ORPHA:79644, occasional)
- RPL5: Diamond-Blackfan anemia (ORPHA:124, occasional)
- CTCF: CTCF-related neurodevelopmental disorder (ORPHA:363611, frequent)
- NRAS: Large/giant congenital melanocytic nevus (ORPHA:626, occasional); Noonan syndrome (ORPHA:648, frequent)
- TG: Familial thyroid dyshormonogenesis (ORPHA:95716, frequent)
- RPS10: Diamond-Blackfan anemia (ORPHA:124, occasional)
- LHX4: Hypothyroidism due to deficient transcription factors involved in pituitary development or function (ORPHA:226307, frequent)
- RPS26: Diamond-Blackfan anemia (ORPHA:124, occasional)
- IL6ST: hyper-IgE recurrent infection syndrome 4, autosomal recessive (OMIM:618523, 1/1)
- CEP290: Bardet-Biedl syndrome (ORPHA:110, very frequent)
- CYP27A1: Cerebrotendinous xanthomatosis (ORPHA:909, frequent)
- SKIC3: trichohepatoenteric syndrome 1 (OMIM:222470, 10/16)
- AASS (aminoadipate-semialdehyde synthase): Hyperlysinemia (ORPHA:2203, frequent); Saccharopinuria (ORPHA:3124, occasional)
- CBS: Homocystinuria due to cystathionine beta-synthase deficiency (ORPHA:394, occasional)
- HYMAI (hydatidiform mole associated and imprinted): Transient neonatal diabetes mellitus (ORPHA:99886, occasional)
- ACADS: Short chain acyl-CoA dehydrogenase deficiency (ORPHA:26792, frequent)
- SLC5A5: Familial thyroid dyshormonogenesis (ORPHA:95716, frequent)
- RPS15A: Diamond-Blackfan anemia (ORPHA:124, occasional)
- SCN2A: Epilepsy of infancy with migrating focal seizures (ORPHA:293181, very frequent); Alternating hemiplegia of childhood (ORPHA:2131, frequent)
- GABRB3 (gamma-aminobutyric acid type A receptor subunit beta3): Lennox-Gastaut syndrome (ORPHA:2382, frequent)
- TSHB: Isolated thyroid-stimulating hormone deficiency (ORPHA:90674, frequent)
- KMT2B: Dystonia 28 (ORPHA:589618, frequent)
- POU1F1: Hypothyroidism due to deficient transcription factors involved in pituitary development or function (ORPHA:226307, frequent)
- RPL26: Diamond-Blackfan anemia (ORPHA:124, occasional)
- RPS7: Diamond-Blackfan anemia (ORPHA:124, occasional)
- ETHE1: Ethylmalonic encephalopathy (ORPHA:51188, frequent)
- RPS17: Diamond-Blackfan anemia (ORPHA:124, occasional)
- IYD: Familial thyroid dyshormonogenesis (ORPHA:95716, frequent)
- DNAJC19 (DnaJ heat shock protein family (Hsp40) member C19): Dilated cardiomyopathy with ataxia (ORPHA:66634, frequent)
- FOXP2: 7q31 microdeletion syndrome (ORPHA:251061, occasional)
- KCNT1: Epilepsy of infancy with migrating focal seizures (ORPHA:293181, very frequent)
- ADAR: Familial infantile bilateral striatal necrosis (ORPHA:225154, frequent)
- SCN1A: Epilepsy of infancy with migrating focal seizures (ORPHA:293181, very frequent); Lennox-Gastaut syndrome (ORPHA:2382, frequent)
- SMPD1: Chronic neurovisceral acid sphingomyelinase deficiency (ORPHA:618891, occasional)
- SLC1A3: Alternating hemiplegia of childhood (ORPHA:2131, frequent)
- ATP5F1E: Isolated ATP synthase deficiency (ORPHA:254913, frequent)
- NF1: Neurofibromatosis type 1 due to NF1 mutation or intragenic deletion (ORPHA:363700, frequent)
- PLCB1: Epilepsy of infancy with migrating focal seizures (ORPHA:293181, very frequent)
- PCK2: Phosphoenolpyruvate carboxykinase deficiency (ORPHA:2880, occasional)
- MT-TL2: Alternating hemiplegia of childhood (ORPHA:2131, frequent)
- ATP5F1A: Isolated ATP synthase deficiency (ORPHA:254913, frequent)
- NALCN: Congenital limbs-face contractures-hypotonia-developmental delay syndrome (ORPHA:562528, very frequent)
- HEATR3: Diamond-Blackfan anemia (ORPHA:124, occasional)
- ADA2: Diamond-Blackfan anemia (ORPHA:124, occasional)
- CHD8: 14q11.2 microduplication syndrome (ORPHA:261229, very frequent)
- DLD: Pyruvate dehydrogenase E3 deficiency (ORPHA:2394, very frequent)
- MT-ATP6: Isolated ATP synthase deficiency (ORPHA:254913, frequent); Familial infantile bilateral striatal necrosis (ORPHA:225154, frequent)
- PCBD1: Pterin-4 alpha-carbinolamine dehydratase deficiency (ORPHA:1578, occasional)
- RAF1: Large/giant congenital melanocytic nevus (ORPHA:626, occasional); Noonan syndrome (ORPHA:648, frequent)
- CUX2: Lennox-Gastaut syndrome (ORPHA:2382, frequent)
- TSC1: Tuberous sclerosis complex (ORPHA:805, frequent)
- SOS2: Noonan syndrome (ORPHA:648, frequent)
- SMAD6: craniosynostosis 7 (OMIM:617439)
- SDCCAG8 (SHH signaling and ciliogenesis regulator SDCCAG8): Bardet-Biedl syndrome (ORPHA:110, very frequent)
- ERCC8: Cockayne syndrome type 3 (ORPHA:90324, occasional); Cockayne syndrome type 2 (ORPHA:90322, very frequent)
- LZTFL1: Bardet-Biedl syndrome (ORPHA:110, very frequent)
- ZNF462: Weiss-Kruszka Syndrome (ORPHA:502430, frequent)
- MAPK10 (mitogen-activated protein kinase 10): Lennox-Gastaut syndrome (ORPHA:2382, frequent)
- RPL15 (ribosomal protein L15): Diamond-Blackfan anemia (ORPHA:124, occasional)
- RIT1: Noonan syndrome (ORPHA:648, frequent)
- HEXB (hexosaminidase subunit beta): Sandhoff disease, infantile form (ORPHA:309155, very frequent)
- PAX2: Renal hypoplasia, bilateral (ORPHA:97362, occasional)
- PLPBP: Pyridoxine-dependent-developmental and epileptic encephalopathy (ORPHA:3006, frequent)
- COQ8A: Autosomal recessive ataxia due to ubiquinone deficiency (ORPHA:139485, occasional)
- RPS24: Diamond-Blackfan anemia (ORPHA:124, occasional)
- PAFAH1B1: Lissencephaly due to LIS1 mutation (ORPHA:95232, frequent)
- RPS27: Diamond-Blackfan anemia (ORPHA:124, occasional)
- LEMD3: Isolated osteopoikilosis (ORPHA:166119, occasional)
- KCNJ2: Andersen-Tawil syndrome (ORPHA:37553, occasional)
- RRAS2: Noonan syndrome (ORPHA:648, frequent)
- LZTR1: Noonan syndrome (ORPHA:648, frequent)
- STAT3: Isolated permanent neonatal diabetes mellitus (ORPHA:99885, frequent)
- ERCC1: Cockayne syndrome type 2 (ORPHA:90322, very frequent)
- SLC12A5: Epilepsy of infancy with migrating focal seizures (ORPHA:293181, very frequent)
- DPYS (dihydropyrimidinase): Dihydropyrimidinuria (ORPHA:38874, occasional)
- SOX5: Large/giant congenital melanocytic nevus (ORPHA:626, occasional)
- TRIM32 (tripartite motif containing 32): Bardet-Biedl syndrome (ORPHA:110, very frequent)
- MKS1: Bardet-Biedl syndrome (ORPHA:110, very frequent)
- BBS10: Bardet-Biedl syndrome (ORPHA:110, very frequent)
- SLC25A22: Epilepsy of infancy with migrating focal seizures (ORPHA:293181, very frequent)
- DPAGT1: DPAGT1-CDG (ORPHA:86309, frequent)

Genes in whose patients this phenotype was looked for and not seen (1):
- ITPR1 : spinocerebellar ataxia type 15/16 (OMIM:606658, 0/14)
